PMC7798029 F1
Homo sapiens, Enrichr library PFOCR Pathways 2023

Study: PMC7798029
Set type: genes read from a pathway figure of a published paper
Resource: https://pfocr.wikipathways.org/

Genes (9):
ARG1, JAK1, MPL, MYC, MYD88, S100A8, STAT3, TLR2, TLR4
